Primary Insomnia
Homo sapiens, Harmonizome dataset DisGeNET Gene-Disease Associations

Link: https://www.disgenet.org/browser/0/1/0/C0033139
Set type: disease
Association: gene-disease associations curated from genetic association studies
Measurement: genetic association by data aggregation from genome-wide association and other genetic association studies

Genes (7):
ADORA2A GABRB3 HCRT LMX1B MEIS1 PSMD9 TPH2
